# Absence of sensation

Organism: Homo sapiens
Source: DisGeNET, all sources
Class: Sign or Symptom

Score 0.1 to 0.3 (1):
- ARSA (arylsulfatase A)

Score below 0.1, mostly text-mined (110):
BAG3, ECT, RYR1, SPTLC1, ADRB2, ALB, BDNF, HCRT, NT5E, S100B, TNF, SGSM3, ABO, ACHE, ADCYAP1, AGRP, AVP, BCHE, CALCR, CALR, CBR1, CD38, ENTPD1, CEACAM5, CFTR,
CEACAM3, CEACAM7, CPB1, CREB1, CRP, CTRL, CYP2B6, CYP2C9, DCX, F2, F3, FAAH, FEB1, FPR2, FXN, GCG, GRIK2, GSK3B, HCRTR1, HLA-A, HPD, ERAS, HTR1A, IGHMBP2, IL1A,
IL1B, IL6, KCNK2, LMNA, LRP2, LUM, MAFD2, NHS, NMB, NOS1, NOS2, OGG1, PDYN, PENK, ABCB4, PHEX, PLN, LGMN, PSG2, TRIM27, CCL2, SETMAR, SGCG, SLC6A8, TAC1,
TRC-GCA24-1, TRI-AAT9-1, VASP, VEGFA, VWF, XRCC1, RAB7A, MKKS, ELP1, CCN6, ARTN, HTR3B, CYP7B1, CLOCK, RACK1, ADIRF, MCF2L, SMUG1, AGO2, VSX1, RDH11, MZB1, UGT1A9, MKS1, CPAP,
PRX, NBEAL1, WNK1, TRPM8, MAPKAP1, ASRGL1, MRGPRX2, OR2AG1, KCNK18, RTL1

UMLS: C0278134
